Organism: Gallus gallus
Source: Gene Ontology annotations
Aspect: cellular component
Evidence codes: IEA electronic annotation

Genes annotated directly (2):
- FBLN5 (fibulin 5): colocalizes with, IEA
- ELN (elastin): located in, IEA

Further genes annotated to more specific terms (19):
A0A8V0Y7C6 A0A8V1AHK9 COL6A1 EMILIN2 EMILIN3 FBLN2 FBN1 FBN2 FBN3 HSPG2 LTBP1 LTBP2 MFAP1 MFAP2 MFAP5 MMRN1 NID1 TGFBI THSD4

GO term: elastic fiber
An supramolecular fiber that consists of an insoluble core of polymerized tropoelastin monomers and a surrounding mantle of microfibrils. Elastic fibers provide elasticity and recoiling to tissues and organs, and maintain structural integrity against mechanical strain.
Identifier: GO:0071953
Synonyms: elastic fibre; elastin fiber
Parent terms: is a supramolecular fiber; part of non-collagenous component of interstitial matrix
Child terms with annotated genes: microfibril (17); EMILIN complex (2); multimerin complex (1)
